prothoracic leg sensillum
Drosophila melanogaster, Alliance of Genome Resources curated wild-type expression

Any sensillum (FBbt:00007152) that is part of some prothoracic leg (FBbt:00004663).

Identifier: FBbt:00004252
Parent terms: is a leg sensillum; is a adult prothoracic sensillum; part of prothoracic leg
Child terms with annotated genes: prothoracic leg taste bristle (16); prothoracic tibial trichoid sensillum (1); prothoracic tibial sense organ (1); prothoracic leg mechanosensory bristle (5)

Genes expressed here (2):
- dsx (doublesex): (adult stage, in situ reporter) PMID:24991959
- Poxn (Pox neuro): (adult stage, in situ reporter) PMID:22682252

Further genes annotated to more specific terms (20):
Ir52c Gr68a Ir52a CheB93a ppk11 lncRNA:sphinx Obp57d shg ppk13 Obp57e Obp19d ppk19 CheB38c Gr43a Gr64f NaCP60E stan Desi Ir52d CheB42a
